nitric oxide transport
Mus musculus, Gene Ontology annotations

The directed movement of nitric oxide, nitrogen monoxide, into, out of or within a cell, or between cells, by means of some agent such as a transporter or pore.

Identifier: GO:0030185
Parent terms: is a nitrogen compound transport
Aspect: biological process
Evidence codes: IEA electronic annotation; ISO sequence orthology; ISS sequence or structural similarity

Genes annotated directly (2):
- Aqp1 (aquaporin 1): involved in, ISS; IEA; ISO
- Edn1 (endothelin 1): involved in, IEA; ISO
